homogentisate 1,2-dioxygenase activity
Aspergillus nidulans FGSC A4, Gene Ontology annotations

Catalysis of the reaction: homogentisate + O2 = 4-maleylacetoacetate + H+.

Identifier: GO:0004411
Parent terms: is a oxidoreductase activity, acting on single donors with incorporation of molecular oxygen, incorporation of two atoms of oxygen
Aspect: molecular function
Evidence codes: IBA biological aspect of ancestor; IDA direct assay; IEA electronic annotation; IMP mutant phenotype

Genes annotated directly (4):
- ANIA_00477 (uncharacterized protein): enables, IBA; IEA
- ANIA_04012 (uncharacterized protein): enables, IBA; IEA
- ANIA_06390 (putative homogentisate 1,2-dioxygenase): enables, IBA; IEA
- hmgA (homogentisate 1,2-dioxygenase hmgA): enables, IDA PMID:7673153; IMP PMID:7673153; IBA; IEA
